# connexin complex

Organism: Rattus norvegicus
Source: Gene Ontology annotations
Aspect: cellular component
Evidence codes: IBA biological aspect of ancestor; IDA direct assay; IEA electronic annotation; IMP mutant phenotype; ISO sequence orthology; ISS sequence or structural similarity

An assembly of six molecules of connexin, made in the Golgi apparatus and subsequently transported to the plasma membrane, where docking of two connexons on apposed plasma membranes across the extracellular space forms a gap junction.

Genes annotated directly (10):
- Gja5 (gap junction protein, alpha 5): part of, IDA PMID:1328644; IMP PMID:19808665; IDA PMID:9851942; IEA; 2 more
- Gjd3 (gap junction protein, delta 3): part of, IEA; IBA; ISO
- Gja4 (gap junction protein, alpha 4): part of, IDA PMID:9851942; IEA; IBA
- Gjb2 (gap junction protein, beta 2): part of, IEA; ISS; IBA; ISO
- Gja8 (gap junction protein, alpha 8): part of, IDA PMID:16123426; IEA; IBA; ISO
- Gjb4 (gap junction protein, beta 4): part of, IEA; ISS; IBA; ISO
- Gja1 (gap junction protein, alpha 1): part of, IDA PMID:1371548; IDA PMID:15048573; IDA PMID:15284189; IDA PMID:16731531; 5 more
- Gjc3 (gap junction protein, gamma 3): part of, IEA
- Gja3 (gap junction protein, alpha 3): part of, IEA; ISS; IBA; ISO
- Gjc1 (gap junction protein, gamma 1): part of, IEA; IBA; ISO

Genes annotated directly: part of, IEA; IBA (10):
Gja10, Gja6, Gjb1, Gjb3, Gjb5, Gjb6, Gjc2, Gjd2, Gjd4, Gje1

Identifier: GO:0005922
Synonyms: connexon
Parent terms: is a plasma membrane protein complex; part of gap junction
